Organism: Homo sapiens
Source: DisGeNET, curated associations
Class: Disease or Syndrome

Associated genes (4):
- NGF (nerve growth factor): score 0.56; CTD; 1 papers
- RELA (RELA proto-oncogene, NF-kB subunit): score 0.31; CTD; 1 papers
- IL11 (interleukin 11): score 0.30; CTD; 1 papers
- POMC (proopiomelanocortin): score 0.30; CTD; 1 papers

Disease: Cystitis
UMLS: C0010692
